Organism: Homo sapiens
Source: KEA3, GTEx.coexp library
Content: genes co-expressed with the kinase across GTEx samples

Co-expressed genes (299):
COX20 LINC01581 USP12 SLMAP PCDHAC1 CACNA1C FENDRR EHBP1L1 JPH2 PGM5-AS1 OCRL HSPB8 NME4 MEIS2 ZC4H2 PGM5 SMTN KATNAL1 PCDH7 PRICKLE2 MAF1 PARVA LSM11 MSRB3 TPCN2
TTC23 RANBP3 LINC00923 ENOX1 ANTXR2 KITLG CHMP3 PDZRN4 RAB4A RAP1A FOXF2 ARMC9 DPYSL3 RNF216 ZHX3 TNRC18 PRDM8 RGMB MRGPRD CHRM3 RNF150 MXRA7 PTGFRN BCL2L2 FAM20B
KCNB1 VCL INAFM2 TACR2 TGFB1I1 PBX1 MYOCD PPP1R12C HPSE2 ARRB1 FAM168B PTBP2 CBY1 LINC00163 PDE5A CACNA1H ILK TRPC6 CBLL1 HOXB-AS3 PYGB TIPE1 CALD1 HOXB2 LINC01798
SAE1 ADARB1 SSBP2 ZNF154 RBPMS2 TPM1 GPR21 ADD1 PPP1CB PDZRN3 DPF2 BOC ATP2B4 GLP2R ACTN1 COL4A5 MYL9 TES ARHGEF25 SYNPO2 CUEDC1 TTC28-AS1 HERC2 PALLD GJC1
NCAM1-AS1 BAG2 SYDE2 BCL9 TLN1 ADRB3 NT5DC3 TMEM252 LINC01797 PPP1R12B SETD1B JMY HDAC9 ARHGAP10 UBE2Q2 SEMA3E FAXC CST5 EML1 FOXP1 RAD21 HOXB3 PTGS1 MBD5 GLYR1
FNBP1 IGSF9B FZD7 PRDM11 FAM124A WWTR1 RBPMS TEAD3 FOXP2 HOXB4 RGS2 S1PR3 PDLIM7 UBXN10 MRGPRF MEIS1 ANKRD27 FBXO30 CBX7 ANKS1A VIP HTR2B DNAJB5 MYL6 HOXA4
FOXF1 STON1-GTF2A1L SPEG RNF216-IT1 MAMDC2 CORO1C AARD RD3 LPP TBC1D1 LINC01799 METTL24 ROR2 AAR2 WLS GDE1 TRMT61A SLC2A12 SLC2A4 DGKG MIR3164 NIBAN1 TNFSF12 RARB CSRP1
SVIL AMOTL1 DENND2B BCHE GOLPH3 AFF3 DMWD SLC38A1 COL4A6 SEMA3A KLHL42 KIAA0753 SORBS1 PLEKHO1 FERMT2 TMEM35A KLHL23 BCL7B SAXO6 ABL1 SCUBE1 REEP1 SMC2-DT DIXDC1 ABCC1
CCDC69 MYLK BRD3 TOR1AIP1 NBN SYNM WNT5B KCNQ4 MAGEB17 BMP3 NKX6-1 ZNF219 INPP5A DHX35 GPC4 ZMYND11 CAB39L DMPK DIP2C-AS1 HAND2 PRUNE2 ACTR1A HIF3A DES SCMH1
HAND2-AS1 CYSLTR1 KANK2 LINC00561 SGMS2 MAP3K20 C3orf70 LINC01987 RPS6KA5 HOXA2 CNTNAP3B RAB23 NRP2 ATL2 CAMK2G STON1 SRF MXI1 SMIM28 UBP1 TSPAN2 UNC45A PNCK CNN1 ARHGEF26
FBXL22 MYH11 TSPAN18 ARSB VEZF1 LINC02268 NTN1 PPP1R12A LINC01695 CCDC9B CACNB2 LIMS2 BTC TACC1 DIP2C COL24A1 SACK1D ADH5 BMPR1A KCNMB1 CHRM2 KCNMA1 TAF9B LHCGR LBR
ANGPTL1 SPOP ANKFY1 FGL2 ACTG2 IRAG1 ADAMTS9-AS1 LMOD1 TPBG SELENOM PCSK7 ZNF503 GTF2A1L LINC01082 THUMPD1 ITGA1 SLITRK3 RSPO3 HOXA3 PLA2G2C RGMA ADCY5 HLF NKX3-2

Kinase: EPHA7 (EPH receptor A7)
